oxidized purine nucleobase lesion DNA N-glycosylase activity
Canis lupus familiaris, Gene Ontology annotations

Catalysis of the removal of oxidized purine bases by cleaving the N-C1' glycosidic bond between the oxidized purine and the deoxyribose sugar. The reaction involves the formation of a covalent enzyme-substrate intermediate. Release of the enzyme and free base by a beta-elimination or a beta, gamma-elimination mechanism results in the cleavage of the DNA backbone 3' of the apurinic (AP) site.

Identifier: GO:0008534
Synonyms: oxidized purine base lesion DNA N-glycosylase activity
Parent terms: is a oxidized base lesion DNA N-glycosylase activity
Child terms with annotated genes: 8-oxo-7,8-dihydroguanine DNA N-glycosylase activity (2)
Aspect: molecular function
Evidence codes: IEA electronic annotation

Genes annotated directly (1):
- OGG1 (8-oxoguanine DNA glycosylase): enables, IEA

Further genes annotated to more specific terms (1):
MUTYH
